Organism: Saccharomyces cerevisiae S288C
Source: Alliance of Genome Resources disease annotations
Evidence codes: IEA electronic annotation; ISS sequence or structural similarity

Associated genes (1):
- RIM2 (Rim2p): implicated, ISS based on SLC25A36 (Hsa) PMID:34971397 | implicated via orthology, IEA based on SLC25A36 (Hsa)

Disease: familial hyperinsulinemic hypoglycemia 8
A hyperinsulinemic hypoglycemia characterized by protein-related hypoglycemia and persistent mild hyperammonemia and that has material basis in homozygous mutation in the SLC25A36 gene on chromosome 3q23.
Identifier: DOID:0081328
Synonyms: HHF8
Parent terms: is a autosomal recessive disease; is a hyperinsulinemic hypoglycemia
